# mmu-miR-205-5p

Organism: Mus musculus
Source: RegNetwork

Targets (434):
2700049A03Rik, Aak1, Abcf1, Abhd17b, Ablim1, Acp2, Acsl1, Actb, Adam23, Adamts9, Add2, Adra1a, Aebp2, Afdn, Agps, AI593442, Alx4, Amot, Ank2, Ankdd1b, Ankfn1, Ap1g1, Ap2a1, Aph1a, Aptx,
Arhgef25, Armc8, Atosb, Atp1a1, Axin2, B4galt6, Bambi, BC049635, Bcas3, Bcl2, Bcl6, Bmper, Bmpr1b, Btbd3, Cacna1e, Cadm1, Calca, Calcrl, Calu, Camkk1, Camsap2, Canx, Casd1, Cbx5, Ccdc43,
Ccdc93, Ccl7, Ccm2, Ccnj, Cct4, Cd1d1, Cd244a, Cd247, Cdc27, Cdc42bpb, Cdc5l, Cdh11, Cdh22, Cdk19, Ceacam13, Cfap58, Chd3, Chn1, Chpt1, Cimip2b, Cldn11, Cldn8, Clk3, Cltc, Cnih1,
Cntn1, Col16a1, Cops7b, Copz1, Coxfa4, Cpeb2, Creb1, Crtc2, Crybg2, Csnk2a1, Cutal, Cxcl3, Cxxc4, D630045J12Rik, Ddx5, Dhcr24, Dhx16, Dlc1, Dlg2, Dmxl1, Dmxl2, Dnajc7, Dnm3, Dok4, Dpp4,
Dsc1, Duox2, Dusp7, E2f1, Eaf1, Eif4e, Eif4g3, Elf1, Elovl7, Enc1, Epb41, Epb41l4b, Epb41l5, Epop, Eps8, Ereg, Erg28, Ergic1, Errfi1, Esrrg, Etf1, Etnk1, Eva1c, Exo5, Exoc4,
Eya1, Fa2h, Fam120a, Fam168a, Fasl, Fat3, Fbxo22, Fcamr, Fem1b, Fgf6, Fmn2, Fmr1, Frk, Fut8, Fxr2, Fxyd2, Galnt14, Gas2l1, Gata3, Gdf11, Gm527, Gnas, Gng11, Golm2, Gpc6,
Gpd2, Gpm6a, Gpr45, Grm1, Gtf3c2, Gxylt1, H2-Q6, Herc3, Hif1an, Hmbox1, Hmgcr, Hnrnph3, Hoxd13, Hoxd4, Hs3st1, Hsd17b11, Hsf5, Hspa14, Hyal2, Hycc1, Igf1, Igsf1, Il1b, Il1r1, Inhbb,
Inhbe, Ino80e, Inppl1, Itgb6, Itpk1, Itsn2, Ivns1abp, Jade1, Jph4, Kat2b, Kif1b, Kif26b, Kir3dl1, Klhdc1, Klhdc8b, Klhl20, Klhl6, Kmt2a, Ky, Lamc1, Lce1l, Lhfpl2, Lim2, Lims2, Lin9,
Lpar1, Lrch3, Lrp1, Lrrc17, Lrrc57, Lrrc58, Lrriq3, Lrrk2, Lsamp, Lsp1, Magi1, Magi2, Magi3, Map3k13, Map6, Mapk10, Marcks, Me3, Med1, Med13, Mfng, Mga, Mgrn1, Mical2, Mid1ip1,
Mier3, Mmd, Mob3b, Mpzl3, Mras, Mrpl33, Msi2, Mtmr4, Muc20, Myoz1, Naa25, Nacc2, Naga, Naif1, Nalf1, Ncr1, Necap1, Nectin3, Nek9, Nfat5, Nfib, Npas3, Nr3c2, Nr6a1, Nsun5,
Nutf2, Omg, P2ry1, Pafah1b1, Patj, Pax9, Pcdh10, Pcolce2, Peli3, Pex11b, Pex19, Phb1, Phc2, Phf1, Phyhipl, Pias2, Pja2, Pkp2, Pkp4, Pla2g10, Plagl2, Plcb1, Plce1, Plcxd3, Pnn,
Poln, Ppp1r15b, Ppp1r3a, Ppp3r1, Prdm16, Prdx3, Prss44, Pten, Ptprg, Ptprj, Ptrh1, Ptx3, Qki, Rab11fip1, Rab9b, Ramp3, Rapgef2, Rara, Rassf3, Rbfox2, Rbfox3, Rbm47, Rbmx, Rbpms2, Reln,
Rgs4, Rgs8, Rlig1, Rlim, Rnd3, Rnf157, Rnf214, Rora, Rprd2, Rsl1d1, Rtca, Rtn3, Runx2, Sall3, Sall4, Satb2, Sbf2, Sc5d, Scmh1, Scn4a, Sdha, Sdhd, Seh1l, Sel1l, Selenot,
Sema4c, Sema5a, Senp1, Septin11, Septin12, Septin3, Septin4, Sertad2, Sf3b3, Sgms1, Sipa1l1, Slc19a2, Slc24a2, Slc25a44, Slc35a1, Slc35b3, Slc39a5, Slc51a, Slc71a2, Smad1, Smg7, Smpx, Snd1, Snx27, Sorbs1,
Sp4, Spata13, Spmip9, Sqle, Srsf10, Ssbp3, St6galnac3, Stard3, Stard9, Stc1, Stk10, Stk3, Strbp, Stxbp5, Stxbp6, Susd6, Synj2, Syt9, Szrd1, Taok1, Tbcel, Tbl1xr1, Tbx6, Tcf12, Tcp11l2,
Tead1, Tent4b, Tet3, Tgfbr1, Thoc2, Tial1, Tlcd5, Tlk1, Tm2d3, Tm9sf2, Tm9sf3, Tmco5a, Tmem128, Tmem255a, Tmprss11f, Tnrc6b, Tnrc6c, Top1, Trak2, Trp53bp2, Trp53inp1, Trps1, Tsc22d1, Tti1, Ttn,
Ttyh1, Txnrd1, Ube2n, Ubfd1, Ubiad1, Ublcp1, Usp48, Usp7, Vasn, Vav1, Vcf1, Vegfa, Vezf1, Vmn2r-ps11, Wdr48, Wdtc1, Wrn, Wwtr1, Yes1, Zbtb34, Zc3h7a, Zeb1, Zeb2, Zfp148, Zfp366,
Zfp516, Zfp518b, Zfp523, Zfp646, Zfp775, Zfp800, Zfp866, Zfyve16, Zhx3
